nuclear type mitochondrial complex I deficiency 17
Xenopus laevis, Alliance of Genome Resources disease annotations

A nuclear type mitochondrial complex I deficiency that has material basis in homozygous or compound heterozygous mutation in the NDUFAF6 gene on chromosome 8q22.1.

Identifier: DOID:0112078
Synonyms: MC1DN17
Parent terms: is a autosomal recessive disease; is a nuclear type mitochondrial complex I deficiency
Evidence codes: IEA electronic annotation

Associated genes (2):
- ndufaf6.L (NADH:ubiquinone oxidoreductase complex assembly factor 6 L homeolog): implicated via orthology, IEA based on NDUFAF6 (Hsa)
- ndufaf6.S (NADH:ubiquinone oxidoreductase complex assembly factor 6 S homeolog): implicated via orthology, IEA based on NDUFAF6 (Hsa)
